GO term: carboxy-lyase activity
Species: Caenorhabditis elegans
Database: Gene Ontology annotations
Description: Catalysis of the nonhydrolytic addition or removal of a carboxyl group to or from a compound.
Identifier: GO:0016831
Synonyms: decarboxylase activity
Parent terms: is a carbon-carbon lyase activity
Child terms with annotated genes: aminocarboxymuconate-semialdehyde decarboxylase activity (1); adenosylmethionine decarboxylase activity (1); aromatic-L-amino-acid decarboxylase activity (3); diphosphomevalonate decarboxylase activity (1); methyl/ethyl malonyl-CoA decarboxylase activity (1); ornithine decarboxylase activity (1); orotidine-5'-phosphate decarboxylase activity (2); phosphatidylserine decarboxylase activity (1); phosphoenolpyruvate carboxykinase activity (3); phosphopantothenoylcysteine decarboxylase activity (1); phosphoribosylaminoimidazole carboxylase activity (1); tyrosine decarboxylase activity (1); UDP-glucuronate decarboxylase activity (1); malonyl-CoA decarboxylase activity (1); 4-hydroxy-3-methoxy-5-polyprenylbenzoate decarboxylase activity (1)
Aspect: molecular function
Evidence codes: IBA biological aspect of ancestor; IEA electronic annotation

Genes annotated directly (4):
- C32E8.9 (Ethylmalonyl-CoA decarboxylase): enables, IBA
- hdl-1 (putative aromatic-L-amino-acid decarboxylase): enables, IEA; IBA
- hdl-2 (Histidine Decarboxyase Like): enables, IEA; IBA
- tdc-1 (Tyrosine decarboxylase): enables, IEA; IBA

Genes annotated directly: enables, IEA (5):
- acsd-1 (2-amino-3-carboxymuconate-6-semialdehyde decarboxylase)
- bas-1 (Aromatic-L-amino-acid decarboxylase)
- basl-1 (Aromatic-L-amino-acid decarboxylase)
- coq-4 (Ubiquinone biosynthesis protein coq-4, mitochondrial)
- Y48B6A.13 (Diphosphomevalonate decarboxylase)

Further genes annotated to more specific terms (12):
mlcd-1 odc-1 paic-1 pck-1 pck-2 pck-3 ppcd-1 psd-1 R12E2.11 smd-1 sqv-1 umps-1
